Organism: Macaca mulatta
Source: Gene Ontology annotations
Aspect: biological process
Evidence codes: IBA biological aspect of ancestor; IEA electronic annotation

Genes annotated directly (2):
- UBXN2B (UBX domain protein 2B): involved in, IEA; IBA
- NSFL1C (NSFL1 cofactor): involved in, IEA; IBA

GO term: positive regulation of mitotic centrosome separation
Any process that activates or increases the frequency, rate or extent of centrosome separation.
Identifier: GO:0046604
Synonyms: up regulation of mitotic centrosome separation; up-regulation of mitotic centrosome separation; upregulation of mitotic centrosome separation
Parent terms: is a regulation of mitotic centrosome separation; is a positive regulation of cell cycle process
Regulates: positively regulates mitotic centrosome separation
